Organism: Homo sapiens
Source: Harmonizome dataset TISSUES Curated Tissue Protein Expression Evidence Scores
Set type: tissue
Association: protein-tissue associations by integrating evidence from manual literature curation
Measurement: association by literature curation

Genes (521):
ABCF1, ABHD16A, ABI1, ABLIM1, ABLIM3, ACBD3, ACLY, ACSS2, ACTB, ACTG1, ACTN1, ADAM10, ADCY6, ADD1, ADD3, ADRA2A, AGFG1, AHSG, ALAD, ALB, ALDOA, AMPD2, ANK1, ANKIB1, ANKRD12,
ANKS1A, ANXA3, AP1M1, AP3B1, AP3D1, APOA1, APP, APRT, ARHGAP1, ARHGAP35, ARHGAP6, ARHGEF12, ARHGEF2, ARL6IP5, ARPC1A, ARPC2, ARPC3, ARPC5, ASAH1, ASAP1, ASAP2, ATL1, ATP2A3, ATP5PO, ATP8A1,
BAG6, BCKDHA, BCR, BNIP2, BOLA2, BOLA2B, BTK, C3, C9, CALU, CAMK1, CANX, CAP1, CAPN2, CAPZA2, CAPZB, CARD9, CARHSP1, CASS4, CAT, CAVIN2, CCDC6, CCNY, CCT2, CCT4,
CCT6A, CD109, CD151, CD226, CD2AP, CD36, CD63, CD68, CD9, CDC42EP1, CDKN2D, CDS2, CERS2, CFL1, CGN, CHMP2A, CLASP1, CLIC4, CLIP2, CLPTM1, CLTC, CLU, CMTM6, CNN2, COASY,
COG3, COG5, COPB2, COPS3, COTL1, CSNK2A1, CTIF, CTPS1, CTSA, CTSD, CTTN, CXCL5, CYB5R1, DAD1, DBI, DBN1, DBNL, DCTN2, DCXR, DDT, DDTL, DDX18, DIAPH1, DMTN, DNAJC5,
DNM1, DNM1L, DOCK10, DOK1, DOK3, DSTN, DTD1, DYNLRB1, EBAG9, ECE1, ECH1, EEF1G, EHD1, EHD3, EIF2B5, EIF2S3, EIF3D, EIF4EBP1, EIF4ENIF1, EIF4G1, EIF4G2, EIF4G3, EIF4H, EIF5B, EMD,
EMILIN1, ENDOD1, EPS15, ERBIN, ERO1B, ERP44, ESYT1, ETF1, EXOC1, F11R, F5, FAAH, FARSA, FBXL20, FCER1G, FERMT3, FGA, FGB, FGD3, FGG, FHL1, FHOD1, FKBP1A, FLII, FLNA,
FLNC, FRMD4B, FYB1, FYN, G6PD, GAPDH, GAS2L1, GATB, GBF1, GIT1, GLB1, GLDC, GMIP, GNG5, GP1BA, GP1BB, GP5, GP6, GP9, GPD2, GRAP2, GRK2, GSN, GSTP1, HADHB,
HBA1, HBA2, HDGF, HINT1, HLA-A, HPGDS, HPS4, HPSE, HSP90AA1, HSP90AB1, HSP90B1, HSPB1, HSPD1, HSPE1, HTR2A, HTT, HUWE1, HYOU1, IFI35, IFT81, IL6ST, IPO7, IQGAP2, IRS2, ISL1,
ITGA2, ITGA6, ITGB3, ITPKB, IVD, JPT1, KALRN, KIF13B, KRT1, KRT12, KSR1, LASP1, LAT, LCP2, LGALS1, LIMA1, LIMS1, LMAN1, LPIN2, LRMDA, LSM14A, LTBP1, LY6G6D, LY6G6F, LYN,
LYPLAL1, MAGED2, MANF, MAP1B, MAP2K2, MAP3K11, MAP3K2, MAP3K5, MAP3K7, MAP4, MAPK1, MAPK13, MAPK14, MAPRE2, MARK2, MATK, MAVS, ME2, MED15, MICALL2, MIF, MINK1, MLC1, MMRN1, MOB1A,
MPIG6B, MSN, MTDH, MTHFD1, MTSS1, MYCBP, MYH9, MYLK, MYO18A, MYO18B, MYO9B, NAGK, NAPA, NCAPG, NCK1, NCK2, NCKIPSD, NDUFA11, NEK2, NHERF1, NOS3, NPHS1, NPLOC4, NRBP1, NSFL1C,
OSBP, OSBPL3, OSTF1, P2RX1, P2RY1, P4HB, PAK2, PCDHA2, PCDHB16, PDAP1, PDCD10, PDCD5, PDE3A, PDE4D, PDHA1, PDIA3, PDLIM1, PDLIM5, PDLIM7, PEAR1, PELO, PFKL, PGM2, PGRMC1, PKM,
PLA2G4A, PLA2G4C, PLOD2, PNP, PPA2, PPBP, PPIA, PPID, PPME1, PPP1CA, PPP1CB, PPP1R12A, PPP1R14A, PPP1R2, PRDX6, PRG4, PRKAA1, PRKAB1, PRKAR1A, PRKAR2A, PRKCA, PRKCB, PRKCD, PRKCSH, PRMT5,
PRR4, PRRC2A, PSEN1, PSMC2, PSMD11, PSMD12, PSMD5, PTDSS2, PTGES3, PTGS1, PTK2B, PTPN12, PTPN7, PYGB, RAB11A, RAB11B, RAB14, RAB1A, RAB27B, RAB31, RAB32, RAB37, RAB3GAP2, RAB6A, RABEP1,
RALA, RALBP1, RAN, RAP1A, RAP1B, RAP2B, RAPGEF2, RARS1, RASA3, RCHY1, REPS1, RETREG2, RGS18, RHOA, RPN2, RPS14, RSU1, RTN1, RUVBL2, S100A4, S100A6, SAMHD1, SBDS, SCAMP2, SCARF1,
SCFD1, SCRN1, SEBOX, SEC13, SEC22B, SELP, SEMA4D, SEPTIN11, SEPTIN2, SEPTIN5, SEPTIN6, SERPINA1, SERPINB1, SERPINC1, SH3GL1, SHANK3, SHC2, SKIC2, SLA, SLC18A2, SLC39A7, SLC6A4, SLC9A1, SMS, SNAP23,
SNORA29, SNTB1, SNX17, SNX3, SORD, SORT1, SPN, SPTB, SPTBN1, SRC, SRGAP3, SRP68, STARD3NL, STIM1, STK10, STK39, STX7, STXBP5, SUGT1, SULT1A3, SULT1A4, SUSD1, SVIL, SYAP1, SYK,
SYNRG, SYTL4, TAGLN2, TAOK1, TBC1D5, TBXA2R, TBXAS1, TC2N, TGFB1, THBS1, TIMP1, TJAP1, TJP2, TKT, TLN1, TM9SF4, TMBIM1, TMEM109, TMEM245, TMEM258, TMEM40, TMSB15A, TMX1, TNIK, TNS1,
TOMM70, TPM3, TPM4, TREML1, TRIP10, TRPC6, TSC1, TSC22D4, TST, TTR, TUBA4A, TUBB1, TUFM, TXNL1, UBA7, UBASH3B, UBE2G1, UBE2K, UBE2V2, UBE4A, USP24, UTY, VAMP3, VAPB, VASP,
VCL, VCP, VDAC1, VDAC2, VPS4B, VWF, WAS, WDR1, YARS1, YWHAB, YWHAE, YWHAG, YWHAH, YWHAQ, YWHAZ, ZC3HAV1, ZDHHC8, ZFPM1, ZNF185, ZW10, ZYX

Gene list: megakaryocyte
A large cell that has a lobulated nucleus, is found especially in the bone marrow, and is the source of blood platelets. (BRENDA Tissue and Enzyme Source Ontology, BTO_0000843)
